Diabetes in father 20107 9
Homo sapiens, Enrichr library UK Biobank GWAS v1

Set type: genes mapped to variants associated with a trait
Resource: https://www.ukbiobank.ac.uk/tag/gwas/

Genes (20):
THADA, DUSP9, EML2, CDKAL1, PAM, IGF2BP2, HLA-DRB1, HHEX, TCF7L2, HLA-DQA1, SLMAP, SLC30A8, CDKN2B, FTO, ADCY5, MACIR, CCND2, HNF1B, APOE, BTAF1
